# NRIP2

Organism: Homo sapiens
Source: miEAA, NPInter mature

microRNAs (13):
- hsa-miR-1183
- hsa-miR-149-3p
- hsa-miR-1827
- hsa-miR-26b-3p
- hsa-miR-30b-3p
- hsa-miR-4286
- hsa-miR-508-3p
- hsa-miR-520a-3p
- hsa-miR-525-3p
- hsa-miR-542-3p
- hsa-miR-576-3p
- hsa-miR-664a-3p
- hsa-miR-759
